# arkadia

Organism: Homo sapiens
Source: Harmonizome dataset GeneRIF Biological Term Annotations
Set type: biological term
Association: gene-biological term associations from literature-supported statements describing functions of genes
Measurement: association by literature curation

Genes (12):
AP2M1 AXIN1 FHL2 PML RB1CC1 RNF111 SKI SKIL SMAD3 SMAD4 SMAD7 TGFB1
